microRNA set: Ndor1
Species: Mus musculus
Database: miEAA, miRTarBase mature

microRNAs (11):
- mmu-miR-450b-3p
- mmu-miR-1941-5p
- mmu-miR-146b-5p
- mmu-miR-3064-5p
- mmu-miR-129-2-3p
- mmu-miR-1892
- mmu-miR-3104-3p
- mmu-miR-129-1-3p
- mmu-miR-146a-5p
- mmu-miR-3085-3p
- mmu-miR-129-5p
